RAB11FIP1
Homo sapiens, Harmonizome dataset Pathway Commons Protein-Protein Interactions

RAB11 family interacting protein 1 (class I). This gene encodes one of the Rab11-family interacting proteins (Rab11-FIPs), which play a role in the Rab-11 mediated recycling of vesicles. The encoded protein may be involved in endocytic sorting, trafficking of proteins including integrin subunits and epidermal growth factor receptor (EGFR), and transport between the recycling endosome and the trans-Golgi network. Alternative splicing results in multiple transcript variants. A pseudogene is described on the X chromosome. [provided by RefSeq, Dec 2013] (NCBI Entrez Gene Database, 80223)

Link: http://www.ncbi.nlm.nih.gov/gene/80223
Set type: interacting protein
Association: protein-protein associations from low-throughput or high-throughput protein-protein interaction data
Measurement: association by data aggregation

Genes (175):
ABLIM1 AFDN AGAP3 AKT1S1 AMPD2 ARAF ARHGEF2 BAD BAIAP2 BCAR1 BLTP3B BRAF C1QBP CAMKK1 CBL CCDC6 CDC25C CDC42EP1 CDK16 CDK17 CDK18 CEP170 CEP170B CEP250 CGN
CLASP1 CLASP2 CRTC1 CRTC2 CRTC3 CSNK1A1 CYFIP2 CYLD DCAF7 DDX6 DENND1A DENND4A DENND4C DMTN DOCK11 EDC3 EIF4E2 EPB41L3 EXO1 FAM53C FOXO3 GAPVD1 GARRE1 GIGYF1 GIGYF2
GRIP1 HDAC4 HDAC5 HDAC7 HGS HSPA8 IRS2 IRS4 KIAA0930 KIAA1671 KIF1B KIF1C KIF23 KIF5B KLC1 KLC2 KLC3 KLC4 KSR1 LARP1 LIMA1 LMO7 LSR LUZP1 MAP2K1
MAP2K2 MAP3K2 MARK1 MARK2 MARK3 MAST2 MAST3 MTMR12 MTREX NADK NAV1 NCKAP1 NCKIPSD NELFA NELFB NF1 OSBPL3 PAK4 PARD3 PARP8 PASK PDZD11 PFKFB2 PHLDB2 PI4KB
PIK3C2A PKP2 PLEKHA5 PLEKHA7 PPFIA1 PPFIBP1 PPM1H PPP2R5D PRKCI PTPN13 PTPN14 PUM1 R3HDM1 R3HDM2 RAB11A RAB11B RAB11FIP2 RAB14 RAB25 RAB4A RABEP1 RAF1 RALGPS2 RAPGEF6 RASAL2
RASSF8 REEP1 REEP4 RICTOR RTKN SACK1B SAMD4A SAMD4B SH3PXD2A SH3RF1 SH3RF3 SHKBP1 SHROOM2 SHROOM3 SIPA1L3 SLC25A6 SORBS1 SORBS2 SRGAP2 STAM STK3 TANC2 TBC1D1 TBC1D22A TBC1D22B
TBC1D4 TBC1D5 TIAM1 TP53BP2 TPD52L1 TRIM32 TRIP11 TSC1 TSC2 TTC28 UBC USP54 USP8 VAMP8 VIPAS39 VPS33B WNK1 YWHAB YWHAE YWHAG YWHAH YWHAQ YWHAZ ZCCHC8 ZFP36L2
